# TBA (M41.1)

Organism: Homo sapiens
Source: Blood transcription modules (Li and others, 2014)

Genes (15):
ADCYAP1 HOXC10 ERBB4 MAGEA12 DAAM2 EPPIN IFNA14 SLC17A1 MTMR8 CYP11B1 ATP7B PEG3 PRO2012 DMD DEFA5
